GO term: glycerol catabolic process
Species: Xenopus tropicalis
Database: Gene Ontology annotations
Description: The chemical reactions and pathways resulting in the breakdown of glycerol, 1,2,3-propanetriol, a sweet, hygroscopic, viscous liquid, widely distributed in nature as a constituent of many lipids.
Identifier: GO:0019563
Synonyms: glycerol breakdown; glycerol catabolism; glycerol degradation
Parent terms: is a glycerol metabolic process; is a alditol catabolic process
Aspect: biological process
Evidence codes: IBA biological aspect of ancestor; IEA electronic annotation

Genes annotated directly (3):
- gk (glycerol kinase): acts upstream of or within, IEA
- gk5 (glycerol kinase 5): acts upstream of or within, IEA
- tpi1 (triosephosphate isomerase 1): involved in, IBA
